Organism: Rattus norvegicus
Source: miEAA, GO Annotations indirect mature

microRNAs (39):
- rno-miR-34a-5p
- rno-miR-29a-3p
- rno-miR-30c-5p
- rno-miR-203a-3p
- rno-miR-7a-5p
- rno-miR-130a-3p
- rno-miR-133a-5p
- rno-miR-27b-3p
- rno-miR-338-3p
- rno-miR-18a-5p
- rno-miR-222-3p
- rno-miR-351-3p
- rno-miR-146a-5p
- rno-miR-30a-5p
- rno-miR-7b
- rno-miR-132-5p
- rno-miR-150-5p
- rno-miR-29b-3p
- rno-miR-30e-5p
- rno-miR-200a-3p
- rno-miR-290
- rno-miR-221-3p
- rno-miR-98-5p
- rno-miR-124-3p
- rno-miR-1-3p
- rno-miR-293-5p
- rno-miR-30b-5p
- rno-miR-128-3p
- rno-miR-21-5p
- rno-miR-214-3p
- rno-miR-133a-3p
- rno-miR-24-3p
- rno-miR-93-5p
- rno-miR-34a-3p
- rno-miR-27a-3p
- rno-let-7a-5p
- rno-miR-382-5p
- rno-miR-181a-5p
- rno-miR-29c-3p

microRNA set: in utero embryonic development (GO:0001701)
